Organism: Mus musculus
Source: MSigDB 2026.2.Mm, Mammalian Phenotype Ontology

Members (79):
1700067K01Rik 4933434E20Rik Adam17 Adamts3 Adcy9 Adgra2 Aggf1 Amot Arap3 Arid1b Atg16l1 Auts2 B9d2 Brd2 Cav1 Cc2d1a Ccdc134 Ccm2 Celf4 Chst11 Clec1b Cmip Crim1 Cyp11a1 Dhx35
En1 Fbxw7 Flnb Flvcr2 Fzd4 Gas2l2 Gm5544 H13 Itgb8 Kidins220 Kifbp Lif Llgl1 Mmp25 Morc2a Mrtfb Mybphl Myh9 Ndp Ndufs4 Nrp1 Nsun2 Otulin Pdzk1 Pierce1
Pik3ca Pkd1 Prelp Prmt7 Pros1 Prrc2b Psen1 Psph Pten Pth1r Pthlh Rala Rapgef1 Rpgrip1l Rsph9 Setd5 Sh3pxd2a Slc25a20 Smg9 Sufu Syk Tcf7l2 Tnfrsf21 Trappc9 Trim45
Tulp4 Unk Vegfa Wnk1

Gene set: MP_ABNORMAL_BRAIN_VASCULATURE_MORPHOLOGY
any structural anomaly of the blood vessel network of the brain
Exact source: MP:0004950
